# SNU175

Organism: Homo sapiens
Source: Harmonizome dataset CCLE Cell Line Gene CNV Profiles
Set type: cell line
Association: gene-cell line associations by copy number variation of gene across cell lines
Measurement: copy number variation by microarray

cell line derived from large_intestine (Cancer Cell Line Encyclopedia)

High copy number (9):
- FRRS1 (ferric chelate reductase 1)
- CCZ1B (CCZ1B vacuolar protein trafficking and biogenesis associated)
- SPANXB1 (SPANX family member B1)
- RPL23AP7 (ribosomal protein L23a pseudogene 7)
- SLIT3 (slit guidance ligand 3)
- EYS (EGF-like photoreceptor maintenance factor)
- FAM86B2 (family with sequence similarity 86 member B2)
- DEFB4B (defensin beta 4B)
- LOC100506990

Low copy number (117):
- PRKCE (protein kinase C epsilon)
- EPAS1 (endothelial PAS domain protein 1)
- KIR3DL3 (killer cell immunoglobulin like receptor, three Ig domains and long cytoplasmic tail 3)
- BCO1 (beta-carotene oxygenase 1)
- PNMA3 (PNMA family member 3)
- NUCLEOLIN (nucleolin multifunctional protein)
- AP3B1 (adaptor related protein complex 3 subunit beta 1)
- LOC388942
- LINC02898 (long independently transcribed non-coding RNA 2898)
- HCG22 (HLA complex group 22)
- STAT5A (signal transducer and activator of transcription 5A)
- TMEM178A (transmembrane protein 178A)
- THUMPD2 (THUMP domain 2 tRNA and snRNA guanosine methyltransferase)
- NPHS2 (NPHS2 stomatin family member, podocin)
- EBF4 (EBF transcription factor 4)
- LOC728819
- CALM2 (calmodulin 2)
- STPG4 (sperm-tail PG-rich repeat containing 4)
- LHCGR (luteinizing hormone/choriogonadotropin receptor)
- STON1 (stonin 1)
- DYNC2LI1 (dynein cytoplasmic 2 light intermediate chain 1)
- FOXN2 (forkhead box N2)
- PPP1R21 (protein phosphatase 1 regulatory subunit 21)
- ZFP36L2 (ZFP36 like 2 zinc finger CCCH-type)
- LINC01126 (long independently transcribed non-coding RNA 1126)
- MTA3 (metastasis associated 1 family member 3)
- HAAO (3-hydroxyanthranilate 3,4-dioxygenase)
- OXER1 (oxoeicosanoid receptor 1)
- COX7A2L (cytochrome c oxidase subunit 7A2 like)
- PKDCC (protein kinase domain containing, cytoplasmic)
- MCFD2 (multiple coagulation factor deficiency 2, ER cargo receptor complex subunit)
- LINC01118 (long independently transcribed non-coding RNA 1118)
- RHOQ (ras homolog family member Q)
- PIGF (phosphatidylinositol glycan anchor biosynthesis class F)
- ATP6V1E2 (ATPase H+ transporting V1 subunit E2)
- LINC01119 (long independently transcribed non-coding RNA 1119)
- CRIPT (CXXC repeat containing interactor of PDZ3 domain)
- TMEM247 (transmembrane protein 247)
- PLS3 (plastin 3)
- ABCG5 (ATP binding cassette subfamily G member 5)
- PTK2 (protein tyrosine kinase 2)
- EPCAM (epithelial cell adhesion molecule)
- MIR559 (microRNA 559)
- MSH6 (mutS homolog 6)
- FBXO11 (F-box protein 11)
- KCNG3 (potassium voltage-gated channel modifier subfamily G member 3)
- PPM1B (protein phosphatase, Mg2+/Mn2+ dependent 1B)
- SIX3 (SIX homeobox 3)
- SIX2 (SIX homeobox 2)
- SLC3A1 (solute carrier family 3 member 1)
- KRTAP19-8 (keratin associated protein 19-8)
- LRPPRC (leucine rich pentatricopeptide repeat containing)
- B3GLCT (beta 3-glucosyltransferase)
- INSYN2B (inhibitory synaptic factor family member 2B)
- TSPYL6 (TSPY like 6)
- LINC01121 (long independently transcribed non-coding RNA 1121)
- PREPL (prolyl endopeptidase like)
- SOCS5 (suppressor of cytokine signaling 5)
- NFASC (neurofascin)
- SEMA5A (semaphorin 5A)
- MICAL2 (microtubule associated monooxygenase, calponin and LIM domain containing 2)
- LINC01192 (long independently transcribed non-coding RNA 1192)
- ABCG8 (ATP binding cassette subfamily G member 8)
- ABLIM2 (actin binding LIM protein family member 2)
- KCNK12 (potassium two pore domain channel subfamily K member 12)
- EZH2 (enhancer of zeste 2 polycomb repressive complex 2 subunit)
- TDRD5 (tudor domain containing 5)
- DOCK2 (dedicator of cytokinesis 2)
- LOC728730
- ACYP2 (acylphosphatase 2)
- GIGYF2 (GRB10 interacting GYF protein 2)
- KCNJ13 (potassium inwardly rectifying channel subfamily J member 13)
- PLEKHH2 (pleckstrin homology, MyTH4 and FERM domain containing H2)
- MIR548AD (microRNA 548ad)
- EML4 (EMAP like 4)
- SPRYD3 (SPRY domain containing 3)
- TTC7A (tetratricopeptide repeat domain 7A)
- MSH2 (mutS homolog 2)
- SRBD1 (S1 RNA binding domain 1)
- SDCCAG8 (SHH signaling and ciliogenesis regulator SDCCAG8)
- CCDC141 (coiled-coil domain containing 141)
- GAREM1 (GRB2 associated regulator of MAPK1 subtype 1)
- PTER (phosphotriesterase related)
- FSHR (follicle stimulating hormone receptor)
- MIDEAS (mitotic deacetylase associated SANT domain protein)
- ALPG (alkaline phosphatase, germ cell)
- ATXN1 (ataxin 1)
- CNTNAP5 (contactin associated protein family member 5)
- TPSG1 (tryptase gamma 1)
- SAMD5 (sterile alpha motif domain containing 5)
- STON1-GTF2A1L (STON1-GTF2A1L readthrough)
- GTF2A1L (general transcription factor IIA subunit 1 like)
- TMEM185A (transmembrane protein 185A)
- DPYD (dihydropyrimidine dehydrogenase)
- LYPD6B (LY6/PLAUR domain containing 6B)
- EYA2 (EYA transcriptional coactivator and phosphatase 2)
- RAD51B (RAD51 paralog B)
- CACNA1H (calcium voltage-gated channel subunit alpha1 H)
- PSD2 (pleckstrin and Sec7 domain containing 2)
- CAMKMT (calmodulin-lysine N-methyltransferase)
- SPANXA2-OT1 (SPANXA2 overlapping transcript 1)
- GRAMD4 (GRAM domain containing 4)
- HDAC4 (histone deacetylase 4)
- THADA (THADA armadillo repeat containing)
- TMPRSS11E (transmembrane serine protease 11E)
- PKD1L2 (polycystin 1 like 2 (gene/pseudogene))
- OPCML (opioid binding protein/cell adhesion molecule like)
- SNX7 (sorting nexin 7)
- SCARA5 (scavenger receptor class A member 5)
- GPC6 (glypican 6)
- PSTPIP1 (proline-serine-threonine phosphatase interacting protein 1)
- GRID1 (glutamate ionotropic receptor delta type subunit 1)
- LINC00469 (long independently transcribed non-coding RNA 469)
- DHX38 (DEAH-box helicase 38)
- SMYD3 (SET and MYND domain containing 3)
- NTM (neurotrimin)
- ERCC2 (ERCC excision repair 2, TFIIH core complex helicase subunit)
